# D-tyrosyl-tRNA(Tyr) deacylase activity

Organism: Xenopus tropicalis
Source: Gene Ontology annotations
Aspect: molecular function
Evidence codes: IBA biological aspect of ancestor

Catalysis of the reaction: D-tyrosyl-tRNATyr + H2O = D-tyrosine + tRNATyr. Removal of a D-tyrosine from a charged tRNA(Tyr).

Genes annotated directly (2):
- dtd1 (D-aminoacyl-tRNA deacylase 1): enables, IBA
- dtd2 (D-tyrosyl-tRNA deacylase 2 (putative)): enables, IBA

Identifier: GO:0051500
Parent terms: is a D-aminoacyl-tRNA deacylase activity
